Disease: autosomal dominant intellectual developmental disorder 69
Species: Caenorhabditis elegans
Database: Alliance of Genome Resources disease annotations
Description: An autosomal dominant intellectual developmental disorder characterized by developmental delay with variably impaired intellectual development that has material basis in heterozygous mutation in the LMAN2L gene on chromosome 2q11.
Identifier: DOID:0061042
Synonyms: autosomal dominant mental retardation 69; MRD69
Parent terms: is a autosomal dominant intellectual developmental disorder
Evidence codes: IEA electronic annotation

Associated genes (1):
- ile-2 (L-type lectin-like domain-containing protein): implicated via orthology, IEA based on LMAN2L (Hsa)
